# jumu (jumeau)

Organism: Drosophila melanogaster
Source: TFLink, small-scale evidence

Targets (1):
- Ndg (Nidogen): electrophoretic mobility shift assay [REDfly]; PMID 20965965, 22378636
